Signature: Breast_Yan08_52genes
Species: Homo sapiens
Database: GeneSigDB
Description: TABLE 2. Putative target genes of differentiate expressed miRNAs identified in BC *Predicted only by Probe ID.
Tissue: Breast
Study organism: Human
Platform: miRNA Array
Source paper: PMID 18812439, Table21

Genes (31):
- ADARB1 (adenosine deaminase RNA specific B1)
- ADRB2 (adrenoceptor beta 2)
- ARRB2 (arrestin beta 2)
- CDK6 (cyclin dependent kinase 6)
- CEP164 (centrosomal protein 164)
- CTDSPL (CTD small phosphatase like)
- CYP19A1 (cytochrome P450 family 19 subfamily A member 1)
- JADE2 (jade family PHD finger 2)
- MCL1 (MCL1 apoptosis regulator, BCL2 family member)
- MIR155 (microRNA 155)
- MIR21 (microRNA 21)
- MIR31 (microRNA 31)
- MIR335 (microRNA 335)
- MIR497 (microRNA 497)
- MMP16 (matrix metallopeptidase 16)
- PAWR (pro-apoptotic WT1 regulator)
- RAB14 (RAB14, member RAS oncogene family)
- RAB18 (RAB18, member RAS oncogene family)
- RAB1B (RAB1B, member RAS oncogene family)
- RAB22A (RAB22A, member RAS oncogene family)
- RAI2 (retinoic acid induced 2)
- RAP1A (RAP1A, member of RAS oncogene family)
- RAP2C (RAP2C, member of RAS oncogene family)
- RASA1 (RAS p21 protein activator 1)
- RASD1 (ras related dexamethasone induced 1)
- SLITRK3 (SLIT and NTRK like family member 3)
- TARBP2 (TARBP2 subunit of RISC loading complex)
- TNFRSF21 (TNF receptor superfamily member 21)
- TNFSF11 (TNF superfamily member 11)
- TPD52L2 (TPD52 like 2)
- USP33 (ubiquitin specific peptidase 33)
